# atrial cardiac muscle tissue development

Organism: Homo sapiens
Source: Gene Ontology annotations
Aspect: biological process
Evidence codes: IEA electronic annotation; ISS sequence or structural similarity

The process whose specific outcome is the progression of cardiac muscle of the atrium over time, from its formation to the mature structure.

Genes annotated directly (3):
- EDNRA (endothelin receptor type A): involved in, IEA
- NKX2-5 (NK2 homeobox 5): involved in, ISS; IEA
- ZIC3 (Zic family zinc finger 3): involved in, IEA

Further genes annotated to more specific terms (16):
CACNA1G, BMP10, GATA6, ISL1, TBX3, PROX1, MESP1, TBX18, TBX5, GJB6, BMP4, NOG, ENG, MYH6, SHOX2, HCN4

Identifier: GO:0003228
Synonyms: atrial myocardium development
Parent terms: is a cardiac muscle tissue development
Child terms with annotated genes: sinoatrial node development (11); atrial cardiac muscle tissue morphogenesis (5)
